Amylin receptor (IAPPR)
Therapeutic Target Database, clinical trial target

Gene: CALCR-RAMP1/RAMP2/RAMP3
Synonyms: Complex of Calcitonin receptor and Receptor activity-modifying protein
Function: Transports the calcitonin gene-related peptide type 1 receptor (CALCRL) to the plasma membrane. Acts as a receptor for calcitonin-gene-related peptide (CGRP) together with CALCRL.

Drugs by highest clinical status
Phase 1: DACRA 089
Discontinued in Phase 2: Davalintide (agonist)
Discontinued in Phase 1: AC-253 (antagonist); AC-625 (modulator)
Terminated: AC-187 (modulator)
